Disease: craniosynostosis
Species: Drosophila melanogaster
Database: Alliance of Genome Resources disease annotations
Description: A synostosis that results in premature fusion located in skull.
Identifier: DOID:2340
Synonyms: acrocephaly; Brachycephaly; craniostenoses; Craniostenosis; craniosynostoses; Craniosynostosis, nonsyndromic unicoronal
Parent terms: is a synostosis; is a Craniofacial Abnormalities
Child terms with annotated genes: Loeys-Dietz syndrome (3); cranioectodermal dysplasia (6); Baller-Gerold syndrome (1); Beare-Stevenson cutis gyrata syndrome (2); Cole-Carpenter syndrome (2); Muenke syndrome (2); craniosynostosis 7 (1); craniosynostosis 2 (1); craniosynostosis 1 (1); craniosynostosis 3 (1); brachycephaly, trichomegaly, and developmental delay (1); frontonasal dysplasia 2 (2); Antley-Bixler syndrome (3); Jackson-Weiss syndrome (2); acrocephalosyndactylia (6); Crouzon syndrome (20)
Evidence codes: IEA electronic annotation

Associated genes (13):
- Dr (Drop): implicated via orthology, IEA based on MSX2 (Hsa), Msx2 (Mmu)
- htl (heartless): implicated via orthology, IEA based on FGFR2 (Hsa), FGFR3 (Hsa)
- Pp2B-14D (Protein phosphatase 2B at 14D): implicated via orthology, IEA based on PPP3CA (Hsa)
- loh (lonely heart): implicated via orthology, IEA based on adamtsl4 (Dre)
- btl (breathless): implicated via orthology, IEA based on FGFR2 (Hsa), FGFR3 (Hsa)
- BBS9 (Bardet-Biedl syndrome 9): implicated via orthology, IEA based on BBS9 (Hsa)
- Pph13 (PvuII-PstI homology 13): implicated via orthology, IEA based on ALX4 (Hsa)
- CanA-14F (Calcineurin A at 14F): implicated via orthology, IEA based on PPP3CA (Hsa)
- Snoo (Sno oncogene): implicated via orthology, IEA based on skia (Dre), skib (Dre)
- cher (cheerio): implicated via orthology, IEA based on FLNA (Hsa)
- Axn (Axin): implicated via orthology, IEA based on Axin2 (Mmu)
- hbn (homeobrain): implicated via orthology, IEA based on ALX4 (Hsa)
- Galphas (G protein alpha subunit s): implicated via orthology, IEA based on gnas (Dre)

Further genes annotated to more specific terms (38):
- babo (baboon)
- CG14543 (uncharacterized protein)
- CG42366 (uncharacterized protein)
- CG4849 (uncharacterized protein)
- ci (cubitus interruptus)
- Cpr (Cytochrome P450 reductase)
- da (daughterless)
- Dad (Daughters against dpp)
- Dhod (Dihydroorotate dehydrogenase)
- fd19B (forkhead domain 19B)
- IFT43 (Intraflagellar transport 43)
- Megf8 (Multiple EGF like domains 8)
- Mhc (Myosin heavy chain)
- opa (odd paired)
- ORMDL (Orosomucoid 1-like)
- Oseg1 (Outer segment 1)
- Oseg4 (Outer segment 4)
- Oseg6 (Outer segment 6)
- Pdi (Protein disulfide isomerase)
- Polr1A (RNA polymerase I subunit A)
- Polr1B (RNA polymerase I subunit B)
- Polr1C (RNA polymerase I and III subunit C)
- Polr1D (RNA polymerase I and III subunit D)
- Rab23 (Rab23)
- RecQ4 (RecQ4 helicase)
- rempA (reduced mechanoreceptor potential A)
- RpS23 (Ribosomal protein S23)
- RpS28-like (Ribosomal protein S28-like)
- RpS28a (Ribosomal protein S28a)
- RpS28b (Ribosomal protein S28b)
- Sec24CD (Secretory 24CD)
- Sf3b2 (Splicing factor 3b subunit 2)
- Smox (Smad on X)
- spdi (split discs)
- Spx (Spliceosomal protein on the X)
- Src42A (Src oncogene at 42A)
- Src64B (Src oncogene at 64B)
- twi (twist)
